Organism: Homo sapiens
Source: miEAA, GO Annotations indirect mature

microRNAs (8):
hsa-miR-4653-5p, hsa-miR-103a-3p, hsa-miR-24-3p, hsa-miR-3921, hsa-miR-4522, hsa-miR-483-5p, hsa-miR-16-5p, hsa-miR-4714-5p

microRNA set: 3'-phosphoadenosine 5'-phosphosulfate transport (GO:0046963)
